negative regulation of hepatic stellate cell proliferation
Mus musculus, Gene Ontology annotations

Any process that stops, prevents or reduces the frequency, rate or extent of hepatic stellate cell proliferation.

Identifier: GO:1904898
Synonyms: down regulation of hepatic perisinusoidal cell proliferation; down regulation of hepatic stellate cell proliferation; down regulation of Ito cell proliferation; down regulation of perisinusoidal cell proliferation; down-regulation of hepatic perisinusoidal cell proliferation; down-regulation of hepatic stellate cell proliferation
Parent terms: is a negative regulation of fibroblast proliferation; is a regulation of hepatic stellate cell proliferation
Regulates: negatively regulates hepatic stellate cell proliferation
Aspect: biological process
Evidence codes: ISO sequence orthology

Genes annotated directly (2):
- Kcnn4 (potassium intermediate/small conductance calcium-activated channel, subfamily N, member 4): involved in, ISO
- Socs1 (suppressor of cytokine signaling 1): involved in, ISO
